Cell type: Cancer associated fibroblast(CAF), Pancreas, Pancreatic Cancer
Species: Homo sapiens
Database: CellMarker 2.0
Papers: Experimental microdissection enables functional harmonisation of pancreatic cancer subtypes. Gut 2019 (PMID 30658994)
Tissue: Pancreas
Condition: Pancreatic Cancer

Marker genes (3):
- ACTA2 (actin alpha 2, smooth muscle): experiment (PMID 30658994)
- DCN (decorin): experiment (PMID 30658994)
- FAP (fibroblast activation protein alpha): experiment (PMID 30658994)
